Organism: Homo sapiens
Source: Enrichr library ENCODE TF ChIP-seq 2015 (part 2 of 2)
Set type: target genes near binding peaks of a transcription factor in ChIP experiments
Resource: http://genome.ucsc.edu/ENCODE/downloads.html

Genes, continued:
RPL6 OSTM1 MTCH2 ZNF525 COL7A1 PSRC1 NEK9 ORAI1 ZNF808 ATG16L2 ANGPTL1 DROSHA PTMS DNAJC30 SERP1 VTA1 ITCH STEEP1 NCOA3 PCSK9 SMG5 IQCC CYB5B AMZ2 RBM25
SDC2 AFAP1 DOLPP1 STRAP TBCD BBX RWDD4 MYLIP RAB8B UTP6 DCTD MICU2 TVP23C RPL5 NAB1 ALKBH3 ST3GAL6 CDKL5 TMF1 PSPH LRCH4 PWP1 BOLA1 PCMTD2 RERE
NES SLC10A3 WDR70 WDHD1 FARP2 SLC9A1 TMEM128 TMC6 SAP18 LOC286190 RMRP TNFRSF10C AMIGO1 RPL18 E2F3 HMBOX1 STAM CABLES2 FASTKD5 PRKN GLRX3 MAP1S S100A1 ZBTB49 SLC7A9
TRABD SEBOX ATP5MK LACTB2 PRDM10 OAS3 PIK3C3 FDXACB1 ADK RACK1 SPINDOC CLDN20 MAGOHB ZNF319 ILF2 ERI3 ANKZF1 OTUD3 RHOC ACSM3 NELFB SKA3 AP1M1 ZSCAN25 SMCR8
NDUFV2 ARHGAP5-AS1 RTF1 BTF3 RRBP1 TRMT6 PEG10 TOMM22 CD302 NSUN5 UBXN6 GALNT4 GLDC CARNMT1 FAM174C NACC2 FUS ABCD4 FLJ42627 FIG4 CDKN2C SCX GOLIM4 EPHX1 METTL26
PLEKHO1 UVRAG ZGLP1 ZDHHC4 RNF26 AARS2 SDSL SLC35F6 DOC2GP RUSC1 AVPI1 CDK5RAP3 RBM38 TENT5B COX7A2 GLA OTUB2 VIL1 BAIAP2L1 SASS6 HNRNPA0 CYP1A1 TSLIG3C PITRM1 MIR3188
UAP1 DSC3 CDIPT TMCC1 FAM43A FBH1 LOC96610 TUBGCP6 TMEM107 PIAS2 COTL1 TRIM33 GTF2H1 OPHN1 MRNIP MRPS21 MRPS34 FBXO24 CDKN3 UBE2Q2P2 SLC38A3 KAT6A CCDC25 PPCS TPPP3
FNIP1 SPATA2 CWC22 METTL15 ZNF837 FOXN3 ENTREP3 H2BC5 FANCA XPO5 SPAG7 CD47 ZDHHC18 ERICH6 PARK7 PPP1R8 RPS27L DYNLT2 VMA12 ATP5IF1 HPS5 RSF1 LOC730227 ZNF445 ARMH3
DPH2 TTC3 TTC23L FANCE STK38 LOC100506368 N4BP1 EIF3H SYAP1 PRCP ATG9A CES2 RPL9 PPP3CC THAP4 PIGS MON1B AOPEP NHLRC4 NOP9 DERL1 THAP11 GOLT1B PLEKHJ1 MED28
LSR DECR2 CCDC159 GTF3C1 RABGAP1 AKAP17A ZNF324 SERPINA5 ETFDH LEMD3 DDX39B PSMG4 CASC3 CD2AP LOC254128 NUDT2 MAP3K13 SFRP4 ACER3 CCDC170 ZNF182 CD46 ITPKC UBR2 RPL18A
LYSET MBNL2 POLR1E LOC100507466 BLM SSH2 TTC28-AS1 SMCHD1 SNX4 UBE2F HILPDA MIR4754 SNX11 PABPC1L SKIL TMEM208 C5 LOC253039 PREPL SYS1-DBNDD2 LINC00115 SPEN SINHCAF ARIH1 MT1G
IFT56 LOC100507178 HNMT SEC23B FBXO3 ST3GAL3 F2RL1 COMMD4 EMC2 ZNF276 DEF8 IER5 PRPF31 LOC100505715 NECAP1 UBXN8 ZNF562 WDR55 YTHDC2 PTDSS1 DIO1 PNPLA3 GRPEL1 WDFY2 NUMB
TNPO3 NPNT FGB AP3B1 TOP3B GET1 RNU11 GRK6 PSMD1 SHKBP1 NUDT3 MARVELD3 ADAMTSL4 SAR1A NR1H2 SNRPB2 NAB2 TMEM179B DGKI ELOVL3 SMAD6 GUSB TEFM UBE2J1 PLPPR1
NCEH1 RPL34 ZNF24 LOC642852 RFNG KRT80 ZNF711 VAMP1 PITPNB KNL1 NUDCD1 MIR130A KDM6A BCS1L MRPL33 LOC728323 SNX3 ZNF784 TRAPPC14 TFRC SSX2IP ZNF81 ADPRS PEX19 R3HCC1
ZNF785 BOK TFB1M DDX60L PKD2 FBXO11 TRAF7 RBM22 GADD45B OAT ATP6V0E1 KCTD17 ANKRD9 G3BP2 ACSL1 KLHL18 BMP8B NR4A3 WIPI2 PLIN5 SNORD1A MRPL52 DHDH SUCLG1 LZTR1
VIRMA CAPN5 PHRF1 ODAD3 EXOC2 CLOCK COCH MAPK1IP1L GSTT1 ZSWIM1 SRRM2 EPS8L3 MED20 SDF4 GBA2 BRPF3 NUP153 SUGP1 C1orf50 METTL25 EEFSEC PLEKHA4 RNF220 EAF1 MYBL2
NUSAP1 MIR1229 SZT2 SNX7 KIF15 NOMO1 RWDD2A SF3B1 ZNF664 ZNF664-FAM101A MCMBP PIAS1 OXER1 UBR1 NPAS2 FBXW10B TREH FRA10AC1 TGFB1 TERF2IP ECE1 LIN54 DNTTIP2 RPS13 MPLKIP ITPR1
RAB6A ACADSB MYO1B DPY19L3 PRORP TK1 OIP5 RPL37 TMEM263 BET1 ZDHHC13 AK9 MARCHF5 IARS2 HEBP1 ADAM32 KLHL22 RPSA CLPB KIF20A TMEM183BP ZNF37BP HS2ST1 PUM1 IL11RA
TAF5L ITM2B RASSF3 TSHZ1 WDR89 HUNK VASN CCT5 PDK3 RFK MIR3189 AFMID SNORD53 HAUS6 ZNF483 LOC152217 NOAZFP RRM2 MASP2 RPAP1 TBL1Y SRD5A1 FBXL19 USP53 SNX17
USP38 DOK1 CNPPD1 STX5 PLD2 MAFG-AS1 DLST CYTH2 ZNF334 RTRAF MTBP ATG4A LOC642361 CUL1 SMNDC1 ERGIC1 LOC727849 CYB5R4 LYRM4 EEPD1 TRAPPC4 LOC100507299 NUDT12 SUMO2 RPUSD2
TGFA IPPK ZNF528 XKR9 MTRF1 RNPEPL1 SLC6A14 DISP1 MARF1 SNAPC1 AP2A2 GSTM2 TNFRSF10D STAG3L4 ATE1 USP48 STX16-NPEPL1 QRFP SLC25A44 SPIN3 PHC1 RPN2 SLC71A1 NUFIP1 PDE4A
KCTD7 NDUFB7 CASP8AP2 COMMD3-BMI1 TRO PNKD ATAD5 RIOK2 RGS9BP LIMS1 AMOTL2 ARAP1 FASN PIGH FTH1 GPX4 CYB561D1 CYP4V2 HES1 PPARG BHMT ACADS QRSL1 OSBPL11 PPP4R3A
KLF4 POLR2L ZMIZ2 FAM234B FUBP1 TGFBR1 OLA1 TTC4 NGRN TMPO FLJ30679 ZBED11 RPL41 KMT5A CPOX ZNF79 ACOX1 RAB7A SRSF9 SNAPC3 BAG1 TEX10 RBM27 TCAIM COG1
GPHA2 MAGED1 ZNF337 SLC25A1 CAPRIN2 NAA35 EXO1 HIGD1A MIR3180-5 CEP44 ZNF211 MIR641 VPS11 BCKDHB PQBP1 HARS2 SHB OIP5-AS1 LRRC47 KIAA0825 CHRNA2 POU2AF3 PMF1-BGLAP ZC3H10 TPI1P2
STEAP2 MOGAT3 SDHC AXIN1 MED23 ACO1 UBL5 PLLP ERG28 DOLK WDR83 RAB5IF ING4 CYBA RAD9A NUDT21 RPS16 MRPL41 RRP1B C1D ENGASE THAP6 NR2C2AP STXBP1 URGCP-MRPS24
DMTF1 MKLN1 B4GALNT1 RBX1 FAT1 RANBP1 PC EXOSC3 SAMHD1 S100A13 CAB39 GPSM2 AFTPH LRRC24 IBTK R3HDM4 KDM4B ZNF674 POLR2J NOP53 CHADL TTC9C SNORD97 STIMATE-MUSTN1 SAPCD2
POGZ CDR2 ABCC5 CYP3A5 COA6 SPTLC2 RNF181 ZFX ZNF724 SMG6 MRPL15 LOC100507331 ZBTB44 UBE2Z FMC1 RPL13 EIF1AY IQCK ST20 UBE3D TROAP DHRS4L2 SPAG5-AS1 PKN2 GAA
R3HCC1L DDX5 SMIM7 PAXBP1 POM121C SLC71A3P COBLL1 PFKFB4 RBM39 DIP2C AGPS KLHL7 TUFT1 MRPL21 MLH1 TUBB2A AFF1 RNF122 LONRF3 ARHGEF28 PPIC ACAA1 SPAG8 RIOX1 LMBR1L
HAVCR1 SOAT1 AP2M1 PPP5C POLR1F CFAP126 MCOLN1 LENG9 DGCR6L HMBS RGPD5 APTX PCBP1 ANO8 ZNF589 NEK2 RSL1D1 RIN3 NUBPL JMJD6 RHOA NOL8 MARCKS METTL14 MIR632
EIF2AK2 KLHDC7A LARS2 EYA3 SLC26A6 C8orf44-SGK3 ANKRA2 SLC25A17 ANTKMT CANT1 RFX2 NFS1 ALDH18A1 SNORD91A RAP2A MCM3 STRADB MIOX DISP3 HELB ATP5F1EP2 NEU1 CLIC4 EEA1 HSDL2
ELP4 ARFIP2 DUSP5 LOC100506963 FBXO30 KIZ RAD52 ZNF511 SIRAL1 NSMF CAT ADCK2 RGL1 KDM4A SLC44A3 CCN1 PPOX PSMC6 CTSA FIGNL1 TNS4 BORCS8-MEF2B TRAPPC2B MRPL39 RPL23AP82
CCDC57 ATP1A1 HIGD2A SNHG1 PPIL4 ACVR1B NECTIN2 SHC2 MIR3165 EMC1 SOS1 MAP3K14 TMEM45B SELENOP UQCR10 PSMD3 CUL2 RABL3 TMEM106B ARHGAP44 ZNF57 BCL2L13 NAALADL1 DHODH OLFML3
C6orf89 SOX18 CCDC169 GPCPD1 NEURL2 DUS3L DNAJC17 LOC100507462 PUM3 HDAC3 MANBAL EPB41L5 LOC728819 LOC731223 PSMA6 SCRN3 RNF144B TIMM22 SNX16 TSLIG3B NUBP1 HELLS QTMAN DCDC2 PTPN14
EIF5B GNAI3 ANAPC11 TAF12 CYP24A1 UBAP1 TEX261 MOCS3 MED18 CHIC2 ID2 RPL39 RXFP4 SRRT QTRT1 CTBP1 CBARP ATP1B1 SRSF11 APRT KLF10 FAM171A1 GSAP CIAO3 GCHFR
SNF8 RPH3AL ZNF587 ZFYVE16 SYNM MBD1 MED12 SNRPB SNORD63 METRNL ZNF571 APPL1 POLR3D TSHZ2 FNBP4 CWC25 RETREG3 KIF4A MIR3960 SELENOI IL4I1 BCL2L11 NOTUM LPIN1 ETFB
ZSCAN20 HAP1 UBE2F-SCLY LOC100505761 KICS2 EIPR1 GTF2I PPP1CB RASSF5 LIMK1 SNTB2 RAB15 POLR2C BAK1 ZNF625-ZNF20 GPX3 IMPACT USP39 TAB1 NME6 ECHS1 TRAPPC6B C5orf63 SNRPA1 SRSF1
FIGN RFT1 ATXN10 RBM7 THAP7-AS1 RPL11 DHX35 HIPK1 MIR4492 LOC100134368 ILKAP KISS1R ZBED8L ZYX ZBTB35 PLCXD1 MRPL28 IFFO1 NT5M CDK2AP1 FYRD1 EHHADH RPL21 XRRA1 MCAT
NUP107 IRS2 PTPRF ZNF148 CCT4 CEP131 PLEKHF2 ZNF12 PSMD8 ZC3H7B ARHGEF18 RRP7A STAG1 MATN3 ALKBH8 LOC100507032 AKAP11 FNBP1L BSN-DT ZNF23 LOC728613 MTRR LAMTOR3 FXYD1 RND1
PAG1 RNF115 PON2 C15orf40 MOB3A SPOUT1 UBA6-DT TMX1 MCM6 ITFG1 C6orf62 NELFCD IGHMBP2 GOLGA1 NAA60 TTBK2 KHSRP MLL4 MIMS1 METTL6 TMEM38A GLO1 MDM4 GNAI2 TSNAX
CBLL1 MYO7A TRPV1 IL17RA FKTN FANCC TAF5 PPP1R3C PMM2 NOL11 SGO2 TUBE1 TSLIG3A MED29 C2orf72 VAPB LOC92249 PWWP2A ODF2 GCSH PPP1R3F JMY ATP5MGL STEAP1B NGDN
TTC27 COQ5 ALS2 EPHX2 MRPL36 SOD2 ARHGAP12 SUPT3H FYTTD1 MANEAL PFKFB2 MINDY3 CLEC16A MED1 MRPS35 HSP90B1 MIR1539 DFFA ARMC6 P4HB HSBP1L1 RPS15 TTLL1 WDR47 ZXDB
SELENON PAAF1 HIBADH CWC27 TRIM56 MOGS ESYT2 SLC5A9 PPRC1 ALDH2 ZNF700 CLDN4 HNRNPA3 GTF2H3 TMEM216 PGBD2 TBP DCPH1 KCTD6 CDC37L1 ZNF224 SNORA80E PSMD4 LOC653160 NR6A1
TTC28 ADAMTS4 MARCHF8 TMEM177 CCDC157 UQCC6 AZGP1 MTF2 DLG5 RMI2 ZDHHC21 PTRH2 KDM3A C1orf52 SH3PXD2B DNAAF10 NAF1 DCUN1D5 PCBD2 PIGX UQCR11 C12orf57 SLC13A5 SORL1 SSUH2
ZRANB3 ERICH1 DSC2 ALDH4A1 PTAFR ACTR5 BOLA3-DT MIR4707 RELL1 LOC100130581 KDSR PKM ARFRP1 OBSL1 CES1P1 SAXO2 ZNF213 ADGRG6 PTDSS2 NCAPH UBE2Q2P1 LEAP2 CREB3L3 CPNE8 UHRF1
XKR8 PLK4 NUF2 KCMF1 CFDP1 CAAP1 ZNF414 INAVA CDCA5 FHIP1A SNX15 G2E3 RNU4ATAC MPC1 ADGRD1 ATP23 LCMT2 SMAP2 BIRC6 MAGOH LOC401397 SMYD5 SAMM50 FRS3 SLC25A33
SEC61A1 DECR1 LINC00482 SLC23A2 SNURF MARCHF3 VLDLR KRI1 C1QTNF12 SNORD69 VASH2 DHCR7 LIG3 C2CD2 AP3M1 MYO6 PXT1 RFWD3 PARP1 RPS12 SULT1C4 TRAM2 SLC6A11 TAF9B LRCH3
CHTOP SEMA4C PURA CRIM1 SMARCC2 FRS2 MIR3124 KIAA0753 GPR119 RNF169 CRIP3 DNAJB13 FAH MRPS12 KLF12 LRRC28 FBXO33 TMCC2 COPS6 TIMM8B CHD8 ZNF230 VRK2 H2AX HPX
RPL24 IGF2R POLR3E EIF3B OPN3 SNRNP27 DONSON MEIS2 PLCXD2 RPL21P28 AACS DNAAF1 ZNF253 LRIF1 ASB16 PCLO PCYOX1L ANGPTL8 GNPTG ANKMY2 EIF2AK1 ERAL1 SEMA4F GOLM2 ACOT9
SDR39U1 LONP2 LOC100287765 MIR612 ZMAT5 CLHC1 STAG3L1 NUDT16L1 BCAR3 CCT2 BPNT1 LGALS3BP RANBP6 RNF151 KRABD4 GNB1 DENND4A PIP4K2B MRM2 CEP170B CPAP ENY2 LOC148696 GHRL MYO1E
ZNF829 ISL2 TMEM141 MIR26B AKT1 MIR4309 SLC25A46 BBS2 POP5 MIR1915 IMPDH2 ZNF284 ATP6V1G1 DCBLD2 CYB561D2 MELK TMEM120B ATN1 SLC16A10 HNRNPM LARS1 LOC100505876 MRPL27 CLP1 CDK2
PTPRS EIF4B SORT1 SNHG32 MROH6 MPST TSSK6 MRPS15 RDH10 WDR1 MANBA ARC ZNF429 UBAC2 CYB5R5 ZNF292 GALT SF3B6 SRSF3 KPNA3 SCARA3 NDUFS5 CEP63 RAPGEF6 SENP6
MIR4779 EDEM1 UQCC1 LGALS1 ASTE1 TMSB10 MIR1226 ALKBH7 TCAF2 VCL SLX1A SKIC8 CTU2 NOP56 SCP2 UBE2D1 NOL6 TRIM37 CDK7 ANXA4 B3GNT2 APLP2 NSMCE2 HSPA14 MBD6
PRPF18 HES6 TPP2 C1GALT1C1 TIA1 WDR75 TINF2 LAPTM4A ZFP41 AKR7A2P1 RNF7 COPB1 LOC100507194 SNORD25 TMEM161B POLR2F NAXD CDC123 GNPNAT1 PRMT2IP POLR2J2 MPHOSPH8 WTAP KYAT1 MALAT1
QNG1 BNIP3L MALSU1 LOC728758 TOR3A B3GNT3 HIRA PLD6 GPAT4 EDF1 LPCAT3 POLR2J4 LYPLAL1 COPA ZNF563 CSGALNACT2 CHD2 TMEM18 TMEM234 STYX TYMSOS RBIS HDLBP HGS CEP57
HSPA2 EXOSC10 PHLDA1 MAGI2 NRBP1 MFN2 MYBPHL DELE1 SORBS3 ACADM XPO7 KCNMB4 CPQ TCTN1 GFPT1 SAA4 NOA1 SIPA1 EXOC7 SLC44A1 VPS13D ZNF112 DDA1 SF3B3 EVI5L
LOC729178 AIFM2 PLPP7 TNS1 CHCHD2 TICAM1 ZNF195 CBFA2T2 THOC2 SFPQ CCDC51 LOC728024 CDH24 CDS2 TBC1D17 ZRSR2 KLHL23 SEC16A ELOF1 NR0B2 MSMO1 GNB1L THRAP3 POLR3F SOBP
VPS39 ICA1L MX2 DDX10 ZNF530 LOC257396 SLC52A2 ZNF687 DDIT4 INTS5 SEC23A SOCS1 GNB5 MX1 TSPYL4 YLPM1 SFSWAP EIF3D ANO5 LOC643770 MED8 TOLLIP DCTN3 CCT6B SNORD6
RMDN3 DBF4 TMEM120A ANAPC2 UNC119 PSMA5 MIR3649 FOXRED2 NIPAL1 TLE4 ATG4D LRIG2 YRDC HSF1 ACTN4 DBI H3P6 BAMBI UBE2G2 CATSPER2P1 WDR91 STK32C NUDT18 ZNF160 NEDD4
HIF1A MRTO4 ACAD9 FAM227B TNPO1 NEK4 ZNF749 ANKRD24 FPGT LOC730102 CCDC163 CXorf38 TYW1B KLHL28 TOMM70 CEP120 SLFN5 HMGXB4 DMAP1 GDI2 ZDHHC7 ATPSCKMT ZCCHC2 SERAC1 LOH12CR2
GBF1 RAPH1 ELP2 KIF2C NEK11 NOSIP KLC4 KIF20B PTPN1 YTHDC1 LOC100506233 PCDH9 ABHD15 GOLGA5 KLHL25 TNRC6B AK1 LSM10 ATP6V0A2 PLEKHH1 TMEM248 CPLANE1 NEK7 PTGR1 RPS6KC1
IP6K2 MIR3655 RAB5C FEN1 GNG4 ZCCHC7 MMP17 RELT SETX VPS45 TERF1 UGGT1 USP45 HYOU1 NEK10 BMF TBCB CCND1 PI4KB GEMIN4 STRIP2 DHDDS CASS4 SNORD49B STARD3NL
NACA FBXO28 PVT1 SPAG1 FABP1 PYM1 SLC25A25 TIGD4 MOB1B MRE11 CATSPERG ZSCAN23 ELAC2 DBNL GARS1 CHAMP1 DDX47 ANKS6 LOC387723 TASP1 ATG5 HCLS1 RIGI SDE2 ZNF574
XPO6 TAOK1 CCNT2 TSC22D2 RRN3 ACAD11 CTDSPL2 GYG2 UBE2T CFAP410 SKP1 FBXL14 RINL MOAP1 TRNAU1AP CZIB POLR2A DDX41 VCP DDX55 PDXK ZCCHC17 MOCS2 CPTP BLOC1S5
YIF1B GEMIN8P4 PIP4K2C ZNF85 AHCYL2 USP22 CBX4 TRAPPC2L PTEN MIR4700 NT5DC1 ZNF680 RAI14 COA5 ADM2 LRP5 MAD1L1 ANKRD13C-DT LINC00467 COX5B RABGGTB CSPP1 PGRMC1 UGGT2 MAN2C1
ZNF772 FPGS SERPINE2 ZNF350 ZNF761 EPN1 GCC1 SCAF1 UQCRQ LOC100507501 AP1AR PSMA2 CD40 TAF11 RABGGTA HMCES FZD3 SPIDR ENTR1 SELENOW NID1 MAVS DNM1 OLMALINC MMAB
POLR2B MIR3928 SAT2 BYSL NECAP2 KIF2A PSMG3-AS1 HSF2 MAGT1 ZNF114 RAB10 LPCAT4 RASSF4 TIMM29 SMG9 CEP250 DNAJB6 GPR19 FOXH1 GCC2 LOC344967 LOC401980 QTRT2 EIF5A2 ZNF615
CYSTM1 IBA57 PPHLN1 LAMTOR5 RARS1 ZNF697 INTS15 CARMIL1 RCC2 MZB1 HELQ GLB1L KIAA1958 USF3 MRPL30 UNKL ZNF346 PSMA4 FAM86FP TMX3 ZMAT1 HSPA8 MIR92A1 FERMT2 DHX58
AASDH NUBP2 PSMD6 TMEM117 TMA16 OSTC SRXN1 EXTL1 PLEKHG3 STK38L NDUFAF4 SNHG5 ABCD1 TGS1 ACP2 KHDRBS3 FKBP3 ZMAT2 ZNF382 SLC25A3 SPATS2 APBA3 GATA2 SGMS1 SLBP
DDX27 FYCO1 ZBTB17 LOC100506714 BMAL2 KLF15 DGCR2 ATP6AP1 SCFD2 H3C13 MRPL20 ARHGAP26 HHEX DDX59 PMS2 DNAJC13 C3 AFG3L2 DCAF17 RBM14-RBM4 NGLY1 CLCN5 BABAM2 RARS2 ARF4
RSRC2 POP4 PCNX4 ROCK2 RGS2 L2HGDH CSNK1G1 AP1G1 EPOP EPB41L2 TBC1D16 UEVLD C21orf91 NRBF2 TICRR MIR3132 PTPRN2 PAWR LY6E PHF21A LOC100506660 P2RY2 BARD1 RBL1 GAS2L3
CDK17 RAD54B ZNF813 LRP10 SGCB WDR5B LCAT MYH10 LGALSL COX7B TGOLN2 DLK1 CDNF ZNF33B PHF2 DNASE1L1 HMGN5 UBE2V2 GSTM4 CYP2D6 HAPSTR1 PDHB MROCKI CENPK ANKRD12
GMIP BDNF-AS SLC43A1 PA2G4 GPHRB JUNB ALAD MEAK7 ACSL5 ABHD11 EBLN3P MRPL44 PHLDA2 GGCX RPAP3 ESCO1 AGO3 SNORD16 TSEN54 MAPDA ZNF843 HSP90AA1 PPP3CA-DT MRPL13 HNRNPA1L2
TOGARAM1 ZNF70 RBAK-RBAKDN METTL2A TRIAP1 PTRHD1 CXXC5 MCM10 SLC23A1 KARS1 ZNF550 MIR130B ISOC2 MRPL11 LIMA1 DENND1B SKIDA1 ZNF416 LOC100132707 CTNNAL1 EID3 GATD3 SPTAN1 SF3A3 NUDT19
FSD1L HMMR CDC25A KPTN ZMYM5 PPP4R1 SKA1 SYN3 ATP6V1D CLK2 ZNF766 VPS37A CP SCAMP3 FAHD1 NELFA CRAMP1 FAAP24 TTC32 POLR2E ADAM22 PSMC5 TTLL11 HMGA2 SPATA4
EDC4 MTRF1L ZNF441 MAU2 ZNF345 APBB1 TMEM11 SNHG12 NUTF2 UBP1 CCS DNMT3B TAFAZZIN HES4 ZNF670-ZNF695 FRYL ERV3-1 NAA15 NDUFAF2 DDX24 SNAI3-AS1 TTR TRIT1 PKLR CTSD
TMEM126B RCAN1 LOC100507173 PPP2CA EME2 SPRYD4 ZNF175 SETD4 PSMD9 EPOR B3GNT9 SMDT1 HOOK1 MIR611 WASHC4 CYCS AP5S1 PSME2 DGKE VAMP2 GAS2L1 NDE1 RPL26L1 RIDA COX16
VPS72 NUP133 HERC3 FOSB CABIN1 RRP7BP NIN TTF1 REPIN1 GAS5 CIT NOTCH2 TULP3 NUMA1 TMEM72-AS1 HAUS2 TSEN2 ZNF706 ADH5 ZNHIT2 PTPN11 SOD1 LOC144486 SRP19 PET117
POFUT3 CGGBP1 MIR4515 TJAP1 MARCHF7 CEMIP TMED3 CFAP20 SERPINB9P1 BOLA3 IDH3B GLI4 NDUFA13 RBP4 C9orf43 ABL2 SLC25A24 RAB11FIP1 MRPS33 ARL13B PGAP3 INO80 RADX CRY1 TBCEL
UTP4 FSIP1 CENPA LOC100129518 FNIP2 TMEM94 APOA1 GPN2 XYLT2 ACSL3 DSTN VAPA GAPVD1 AMDHD2 RPP40 MYORG EIF2S1 EFL1 COG8 ZNF556 LDLR EIF3K A2M BEND6 PXK
KCNQ1OT1 GOLPH3L ZNF461 SDHAP3 TMEM183A ORMDL1 MRM1 TIFA PEBP1 FAM204A FANCF ZNF611 ZNF695 MYL12B LRPAP1 ARHGAP42 MIR4470 PGM3 ZSCAN21 ZNF767P CPSF7 METTL21A PIEZO1 TARBP2 CBY1
PRKCD FMNL3 TUT1 GNMT CPSF1 SLC30A6 LOC100507564 GPN3 NFYB ST6GALNAC6 INTS13 RPS7 RBM34 ZNF691 TRAPPC3 SIN3B CSKMT ERH PRUNE1 POLD3 UGT2B7 STXBP3 DOT1L C1orf56 PFAS
TMEM147 ZMYM1 PROSER3 CBX3 NSRP1 LRRC41 CBX6 SLC25A20 TRIM24 SPTLC1 MAP3K7 SBF2 SLC30A9 GNAI1 RNF43 HNRNPUL2-BSCL2 EIF2A SREBF2 TET2 CNOT11 NUDT5 RAD50 ARMC3 ZIK1 TMEM41B
CAPZA2 VAMP4 ZNF790 RSRP1 TNS2 GNA12 ATAD2B MVD ZDHHC5 SLC25A36 PSMC3 OTUD6B UFSP1 KLHL26 MIR4453HG EVC SNORD64 ANKRD20A5P ZNF585A PREP ZNF143 LIN7C C12orf43 LIMK2 VPS53
NIT2 GINS1 RPL7 TIPARP INTU SPECC1L MATR3 APOM LRRC75B CGNL1 RGP1 DHRS1 CREBBP TMEM126A EPM2AIP1 CTSB SLC35H1 SEPTIN11 NUP43 MARK3 SMARCA4 IKBIP MARCKSL1 ATP9A CYP2R1
ZNF821 PALS1 CFAP298 MGC12916 YTHDF2 RAB28 CADM1 MAP2K6 UBQLN1 FAM86HP ASB16-AS1 SETD1B ATG16L1 PAPOLA DCAF10 NF2 PLAG1 AMACR EVPL MGST3 MAGED4 DUS2 SEC22A ZNF783 FAM120B
SIL1 SENP5 ERN1 MTMR1 STARD7 ARL2 ACOX2 CUTC ATP2A2 METRN PDK1 BBS1 MRPS27 NPHP1 AASDHPPT NCAPG TONSL ZNF660 CEP55 NARF TXNL4A UBA7 SNHG4 ZFYVE28 FASTKD2
SMG8 SP2 GADD45GIP1 OSBPL8 POLA1 RLF LUZP1 BCAN SNORA75 ANAPC1 SLC6A6 ZNF581 RNF19B HOXD1 ZNF592 MIR3615 SLC35E2B NEU4 ZMYM4 NUDT9 ENO4 NABP1 EIF3J SREK1IP1 NRDC
COX17 STK26 PABPC1 XRCC4 LOC641298 CLTA F3 DIAPH3 KANK3 SERTAD1 AIDA TTC21B PCM1 FAM156B MORC3 COPZ1 NAPB NUS1 STT3A ERI2 ECI2 MZT2B ZFAND2B LIAT1 SNORA71C
PMS2P4 BORA MRPL10 PPP2R3B DDX39A TMEM170A ELOA B4GALT2 PGM2 PDSS2 LINC00921 FEM1A CBR1 RAI1 COX6A1 SAXO6 SLC22A31 DEF6 EXOC3-AS1 XRCC5 CDC42SE2 PSMG3 CFAP61 PPIG GNL3L
HABP4 CA9 FN1 HNRNPLL SMIM12 TIMM10B EAF2 SERPINF2 EPHB3 CATIP DZANK1 NOMO2 RASA2 COBL SOCS3 MED16 LINC00494 PPIF COPS9 ATP5PD PLCB3 LETM2 TPRN RNF207 APIP
MRPL32 TTC14 CDC27 CRLS1 NMB POLR2I PDXP MAP3K3 FOSL1 CDKN1A ZNF226 NIP7 H2BC8 TMEM121 UGDH TMEM161A GPATCH8 CDO1 NUP50 PLEKHA5 RTF2 ADARB1 CD276 HADHA DYNC1LI1
SH3BP1 SMC5 VWA8 ARRDC3 HLA-H IFITM10 AASS WFS1 ATRAID UACA FSCN1 RPS6 XTBD1 UBE2A LOC100287177 ERCC3 PRAP1 ASIP UPF3B EXOSC1 EIF3M PLOD1 TRAFD1 DCBLD1 NDUFS2
LRRC8E GTF3A GK5 TALDO1 STOML2 ZNF491 SH3BGR SH3GL1 USF1 GALNT11 ZNF174 IVNS1ABP CLTC COX7A1 CCDC180 CHCHD3 SRP9 C16orf46 FBF1 TXN LOC100507062 SGO1 MTO1 SLC4A2 CTNNBL1
ZDHHC20 COPS4 PLRG1 RPS6KA4 SPATA33 EXOSC7 XRN1 RFX1 NECAB3 TPMT NLRC4 CD37 SERPINE1 LOC100505738 GNPTAB SEC24A UBA2 MIR3652 SCARNA5 ITPRIPL1 KLF2 TMED7 CENPB CCNG1 INTS14
SMIM14 RASGRF2 GATD1 SH3BGRL2 NPM3 KATNIP ZNF225 UQCRB EIF3I FAM111B HDAC10 SNX27 HELZ2 MAPKAP1 CCDC121 IL32 EFCAB12 LOC641467 COL18A1 KIAA1191 MTRFR YIPF3 ZGPAT NAT8 ZDHHC6
SCYL3 GIGYF2 GPATCH2L VPS37B NAP1L5 IL17RC C17orf100 DCP2 FBXO10 ADPRHL1 LRRC3 LOC645513 WDSUB1 C8orf82 MRPS31 SCARB2 IMP3 KIF3A CCDC174 SNORD86 CDKN1B CDC25C CSRNP2 ADCY9 UMPS
XPO1 DCUN1D1 NIPSNAP3A RIPOR1 NR1D2 ZNF431 ANKRD26 HIP1R HDHD3 NCK2 MYADML2 MED10 AEBP2 SYNRG RFC2 LOC400752 ANGPTL4 PDCD2L VPS26C VPS26A MXD3 POGLUT1 ZNF670 PCYT1B DCAF1
SSC4D PPFIA1 TRIM38 SLC29A1 PIN4 QSER1 MGMT NANS RMC1 CCDC9 ZNF622 TIAL1 TYW1 SRARP STARD5 ABHD13 SNORD60 USO1 CPEB3 ALG14 MCPH1 ANKRD16 KLHL27 VPS41 ARHGAP17
AKAP1 CDKN2B EIF4A3 SIK2 TM7SF2 LOC339803 ZNF440 RHEBL1 SMOC1 ZNF564 TET1 NDRG1 NDUFAF5 CDKL3 TMEM131L GGT7 BPHL TENT2 NOD1 GLE1 WASHC5 MYO18A MMP11 ZNF101 RAB24
PIK3CA SNORD18B RINT1 PGGHG ARL4D L3MBTL4 CDC6 TRIM45 PDGFB SNX8 ERP44 PRKAA2 NDUFA2 PABPC4 LOC256880 GOSR2 ITGAV ANKLE2 RAP1B AURKAIP1 DUSP3 SND1 CREBZF QARS CAGE1
RIMS3 MIEF1 SS18 ZWILCH TCEAL8 ZNF266 PTPA MAK16 TTLL5 ISG15 OGFOD3 LINC01547 EXOSC2 SAR1B CCL16 TMEM39B TRA2B BCL7C TAF10 ID1 CPSF6 ATP6V1C1 HMGB1 ZNF493 ADM
CDC73 HAS3 POLB SAFB PLPP5 MFSD12 POLD1 JAG1 IL10RB ZNF235 AZGP1P1 ATOX1 RACGAP1 SNX6 LOC440600 DMAC2L NQO2 DAPK1 FANCD2 ZNF76 EXT1 ZWINT MYEF2 CAPN7 ZNF610
TNRC6A ESD ZFR RALA LDB1 LOC150776 TMEM259 POLR2K CPLANE2 FEM1B LRRC27 RBBP8 MIR29B2 TRIM5 CREM ERVK13-1 BECN1 PDP2 TVP23B EFNB1 H2AJ CEP78 HNRNPR TRNT1 AKAP9
TYW5 CCDC183 TRMT61B STRADA AIG1 RABL2B SPAST RTKN2 GPATCH11 LEPROTL1 IFT22 LOC100506083 SUOX TMEM41A DGKD SEC61G POMK USP32 SNORA18 CHPT1 ZFYVE21 CFAP97 PSMD14 RPL31 RCE1
ZNF321P RNASEH1 SNORA8 IDH1 STMP1 POU4F1 SNORA14B CSNK1A1P1 ZBTB10 NUP35 ZNHIT3 ETV5 PLAGL2 RCC1L ZNF668 ADPRM TNFRSF11A ATAD1 VAC14 RBM8A SDHAF4 DEXI EEF2 DNLZ MAGED4B
CFAP141 LOC645212 ANAPC16 ZC3H12A CARS1 C2orf68 RPS26 WASHC2EP ASNSD1 ZNF786 RNF167 APLF TAF1D FBXL6 MIPOL1 ZC3HAV1L ARPP19 DPAGT1 RAB33B RETREG2 ECE2 SMIM13 RPUSD1 RCOR1 RB1CC1
CD63 AGA ATP6V1F PMS1 NUP88 MCMDC2 SGTB NGEF HEATR5B RPL36 CCDC7 HLA-L FAM86B2 SCARB1 OXNAD1 ARF3 YIF1A ZNF625 FASTKD3 NDUFB8 RPPH1 CENPO TMEM164 HEXA-AS1 ZNF781
NAGK RPL19 BAZ2A PPM1F RWDD3 MON1A C1orf74 FARSA TMEM134 SEMA3B DENR NDUFV1 HNRNPU PPM1D PSTPIP2 VPS25 ABT1 SIK3 DCAF7 ALG2 YIPF5 SOCS4 CCNC RAB2B RPS21
BRCC3 CACYBP FAM117A SNORA84 ANKRD37 ZNF335 PLEKHG6 IFT80 PLEKHN1 CKLF-CMTM1 SLC29A4 PALB2 ME2 LRATD2 BRMS1L MIR3178 PGC MIR7-1 GEMIN8 FAM135A ZNF473 BUD31 ARNT SLC22A3 TBC1D20
NRBP2 NFKBID AOX1 MAK EMP2 LOC100505549 CHCHD10 FLYWCH2 IL6ST ENO1-AS1 RAB4A LENG8 SOWAHD PRCC DNTTIP1 SELENOO MOB3C PARG NHERF1 YPEL2 COMMD3 ZNF236 S100A10 NUP214 SMAP1
BPIFB2 BRIP1 LHFPL2 PDCD7 MBIP NXT1 IL4R THOC5 H4C8 NAT14 ZNF107 SNORA23 PRDX2 DNAAF4-CCPG1 NMRAL1 GFUS RIMKLA RANBP3 APEH DNAJA2 ZNF133 OTULIN MID1IP1 ITGA6 MFAP3
PPTC7 EMG1 SEC63 LIPG CAND1 UNC45A GPS1 BCAR1 EHD1 LRP6 FTCD SENP2 MRPS17 CEP83 NPEPPS RAB2A CARD9 ADAT2 KMT5C DSG2 HPR SLC38A6 NSUN3 PIGF CFAP68
RNF168 EEF1E1 BPNT2 RPS19 ZNF317 RNF113A DCXR LOC100505687 SCN9A SPG7 MDN1 CUEDC1 BMP4 ANKRD49 AKAP7 RIMOC1 KRCC1 ZEB1 ANO9 ABTB2 NUB1 MAP2K4 LOC100306951 MTHFSD IFNGR2
ESCO2 LOC100134015 MRPL24 TGFBRAP1 PNRC1 SUZ12 CFAP119 TWF1 ZDBF2 SLC25A10 ATAD3B PRP4K PRKRA PON3 NPTXR HPS3 C12orf75 ATM FOXK1 IWS1 MAD2L1BP ARL2-SNX15 RPS27 SRRM1 PKDCC
TGDS INTS12 ARMC2 NUCB2 WDR18 PLEKHH2 F10 RMND1 ADH4 UBL4A TERT AMER1 LASP1 APOLD1 ZNF354B SURF4 RNASEK-C17orf49 CCDC82 PLA2G12B PEDS1 DUS1L LTA4H KAT8 HBEGF SPR
CKAP5 LOC647323 CIAPIN1 TSPAN17 ZNF845 TUBA1C ILRUN NCAPG2 WRAP53 PRKCA SUCLA2 MEF2B AZIN2 NPM1 RPL4 IL23A TMEM185B DYNC2I2 C8B MFN1 FBXW10 GLS LOC100132352 ARG2 PFN2
AKAP13 ARID5A SMO SUMO3 CYTOR B3GALNT2 MBOAT4 ZMAT3 CIRSR SLC25A47 NETO2 BCLAF1 SNORD1B MOK XRCC3 KIF13A TANGO6 TRAPPC5 SPTLC3 IFI35 NOP2 BCAS2 CDC34 CSNK1A1 GPR39
UBE2N CCDC28A BRAP INTS6 STOM DNAJB1 DNAH14 NBAS TERC ZNF25 RPS19BP1 FRK MTFR2 YJU2B DENND11 FTH1P3 MTHFD2L CELP KLF5 ACTA1 CFAP36 PMS2P3 VPS9D1 MOB1A LOC284385
CNNM4 ZNF529 TTI1 ATF6B SCAMP2 ZBTB4 PACRGL MRM3 TOMM6 MOSPD3 LOC100505648 SMC6 RPN1 IRF2BP1 RPS6KB2 PMAIP1 ERF SERINC5 SLC9A6 TNFRSF10A RSBN1 ZNF512 FABP5P3 RIPK4 SLC38A10
MAMSTR CHST13 DYNC1H1 TCERG1 ACBD4 RPS3 PGAP1 GOLGA7 MMUT AUH NKG7 POMGNT2 KLHL8 TMEM9 DNAJC1 ARFGAP2 ACSM2B RPL13AP5 CHKA SIK1 SLC5A3 UFM1 EMC8 PMPCA P2RY11
DNA2 NHEJ1 RFC3 CWC15 NIPBL CRIPT EIF3G TCEAL4 POLH TRAPPC6A CMTM4 PLXNB2 GSTT2B TMEM14A SNRPG ZFTA CCDC14 ANKS4B YWHAG DUSP9 SLC8B1 ATP6V0A1 ZNF496 MBNL3 TMED4
NFKB1 OPLAH ACAT1 GLUD1 MIR1908 BAIAP2L2 ARHGAP33 EIF4A2 ZNF552 EZR ZNF579 SEPTIN7P2 TMEM192 PVALEF ILK DCTN2 CEBPG FBXL8 PDE12 KDM4C TIMM44 FAM222A PLEKHA3 AP3D1 CRELD2
MIR374C CALU RBMX2 BCAM CFAP44 KRIT1 MEF2A ZNF672 VCF1 MFNG C7orf25 SUGT1 PUS7 LIN7A TMEM169 STOML1 ZNF90 CENPQ WWP2 MIR17HG GPR3 PRPSAP2 LOC100507472 ADA DNAJC18
TNFRSF10A-DT ZNF281 CCDC116 SERPINA11 EDC3 CWF19L1 TBC1D23 ZNF449 LOC401164 CYB561A3 CBLC ARFGAP1 ZNF841 CCDC138 ORAI2 MIR639 SLC68A1 IMPA2 HTRA3 FGD6 GRK2 MRPL53 CA5BP1 TM9SF3 MLYCD
TTLL13 TMED5 LARP1B ATP6V0C RSL24D1 MDP1 POLR3A ZSCAN12 RNF166 DYNC2I1 GAK MIR760 ARFGEF3 POLQ KIAA0319L CMTM3 CRBN PFKL VMP1 PACC1 BBS9 UXS1 GMPPB DSCC1 TECPR2
GOLGA4 PIGL PDAP1 UBE4A CASP4 ORC1 LIN52 KCNG3 LOC728407

Gene list: POLR2A HepG2 hg19
